Gene set: LINC01904
Species: Homo sapiens
Database: Enrichr library lncHUB lncRNA Co-Expression
Set type: genes whose expression correlates most with the named gene across public RNA-seq samples
Resource: https://amp.pharm.mssm.edu/lnchub/

Genes (100):
- NT5DC2 (5'-nucleotidase domain containing 2)
- SHF (Src homology 2 domain containing F)
- APLP1 (amyloid beta precursor like protein 1)
- EMC9 (ER membrane protein complex subunit 9)
- RBBP8NL (RBBP8 N-terminal like)
- ZFHX2 (zinc finger homeobox 2)
- ISLR2 (immunoglobulin superfamily containing leucine rich repeat 2)
- CBLL2 (Cbl proto-oncogene like 2)
- CCDC184 (coiled-coil domain containing 184)
- SMIM28 (small integral membrane protein 28)
- PCSK1N (proprotein convertase subtilisin/kexin type 1 inhibitor)
- OR10G3 (olfactory receptor family 10 subfamily G member 3)
- OR2T34 (olfactory receptor family 2 subfamily T member 34)
- SYT4 (synaptotagmin 4)
- OR52A1 (olfactory receptor family 52 subfamily A member 1)
- INS-IGF2 (INS-IGF2 readthrough)
- CATSPER4 (cation channel sperm associated 4)
- RABAC1 (Rab acceptor 1)
- CCDC188 (coiled-coil domain containing 188)
- PTPRN (protein tyrosine phosphatase receptor type N)
- OR8H2 (olfactory receptor family 8 subfamily H member 2)
- OR6Y1 (olfactory receptor family 6 subfamily Y member 1)
- OR52B2 (olfactory receptor family 52 subfamily B member 2)
- DISP2 (dispatched RND transporter family member 2)
- OR1A2 (olfactory receptor family 1 subfamily A member 2)
- CELF4 (CUGBP Elav-like family member 4)
- CTXN2 (cortexin 2)
- PNKP (polynucleotide kinase 3'-phosphatase)
- SLC36A3 (solute carrier family 36 member 3)
- SYT5 (synaptotagmin 5)
- DIABLO (diablo IAP-binding mitochondrial protein)
- G6PC2 (glucose-6-phosphatase catalytic subunit 2)
- OR2M7 (olfactory receptor family 2 subfamily M member 7)
- RAMP1 (receptor activity modifying protein 1)
- PARD6A (par-6 family cell polarity regulator alpha)
- DUSP26 (dual specificity phosphatase 26)
- OR4D9 (olfactory receptor family 4 subfamily D member 9)
- RIIAD1 (regulatory subunit of type II PKA R-subunit domain containing 1)
- FAM236C (family with sequence similarity 236 member C)
- HOXB7 (homeobox B7)
- TMEM179 (transmembrane protein 179)
- DEFB116 (defensin beta 116)
- BRICD5 (BRICHOS domain containing 5)
- INS (insulin)
- NPDC1 (neural proliferation, differentiation and control 1)
- PRAMEF18 (PRAME family member 18)
- TAS2R39 (taste 2 receptor member 39)
- PRCD (photoreceptor disc component)
- GCG (glucagon)
- SSBP4 (single stranded DNA binding protein 4)
- B3GNT4 (UDP-GlcNAc:betaGal beta-1,3-N-acetylglucosaminyltransferase 4)
- CRYBA2 (crystallin beta A2)
- OR2T3 (olfactory receptor family 2 subfamily T member 3)
- PDZD7 (PDZ domain containing 7)
- MTLN (mitoregulin)
- OR4C5 (olfactory receptor family 4 subfamily C member 5)
- KCNB2 (potassium voltage-gated channel subfamily B member 2)
- UCN (urocortin)
- SCG5 (secretogranin V)
- OR51V1 (olfactory receptor family 51 subfamily V member 1)
- NPPC (natriuretic peptide C)
- KRTAP6-3 (keratin associated protein 6-3)
- CDK5R2 (cyclin dependent kinase 5 regulatory subunit 2)
- MARCHF4 (membrane associated ring-CH-type finger 4)
- SYP (synaptophysin)
- OR1N2 (olfactory receptor family 1 subfamily N member 2)
- CHRNA3 (cholinergic receptor nicotinic alpha 3 subunit)
- ZIM3 (zinc finger imprinted 3)
- OR4D11 (olfactory receptor family 4 subfamily D member 11)
- FFAR1 (free fatty acid receptor 1)
- PRPH (peripherin)
- C20orf173 (chromosome 20 open reading frame 173)
- FBXL15 (F-box and leucine rich repeat protein 15)
- HOXB8 (homeobox B8)
- TPBGL (trophoblast glycoprotein like)
- ST8SIA3 (ST8 alpha-N-acetyl-neuraminide alpha-2,8-sialyltransferase 3)
- BGLAP (bone gamma-carboxyglutamate protein)
- ADCYAP1 (adenylate cyclase activating polypeptide 1)
- RIMBP2 (RIMS binding protein 2)
- SCG2 (secretogranin II)
- BSCL2 (BSCL2 lipid droplet biogenesis associated, seipin)
- P2RY11 (purinergic receptor P2Y11)
- MSX1 (msh homeobox 1)
- NAT14 (N-acetyltransferase 14 (putative))
- HNRNPUL2-BSCL2 (HNRNPUL2-BSCL2 readthrough (NMD candidate))
- CALY (calcyon neuron specific vesicular protein)
- PTOV1 (PTOV1 extended AT-hook containing adaptor protein)
- OR6Q1 (olfactory receptor family 6 subfamily Q member 1)
- NUDT17 (nudix hydrolase 17)
- LIN7B (lin-7 cell polarity scaffold B)
- FBXW12 (F-box and WD repeat domain containing 12)
- CHGA (chromogranin A)
- NDUFB8 (NADH:ubiquinone oxidoreductase subunit B8)
- PPIAL4H (peptidylprolyl isomerase A like 4H)
- HOXB5 (homeobox B5)
- ZCCHC13 (zinc finger CCHC-type containing 13)
- FKBP8 (FKBP prolyl isomerase 8)
- HOXB6 (homeobox B6)
- STX18 (syntaxin 18)
- MARCHF11 (membrane associated ring-CH-type finger 11)
